Disease: pituitary adenoma 5
Species: Homo sapiens
Database: Rat Genome Database disease ontology annotations
Description: A pituitary adenoma characterized by development of different types of familial or sporadic pituitary adenomas that has material basis in heterozygous mutation in the CDH23 gene on chromosome 10q22.1.
Identifier: DOID:0112008
Synonyms: PITA5; pituitary adenoma 5, multiple types
Parent terms: is a pituitary adenoma
Evidence codes: IAGP association of genotype and phenotype

Genes annotated directly (3):
- AIP (AHR interacting HSP90 co-chaperone): IAGP from ClinVar PMID:25741868
- CDH23 (cadherin related 23): IAGP from ClinVar; IAGP from OMIM; IAGP from ClinVar PMID:11090341; 15 more
- MEN1 (menin 1): IAGP from ClinVar PMID:25741868
